# din-1

Organism: Caenorhabditis elegans
Source: WormEnrichr library Gene Interaction Hubs BioGRID 2018
Set type: interaction partners of the named gene

Genes (9):
- ark-1 (Ack-related non-receptor tyrosine kinase)
- eor-1 (C2H2-type domain-containing protein;Zinc finger protein)
- let-60 (Ras protein let-60)
- lin-12 (lin-12/Notch intracellular domain)
- pry-1 (Axin-like protein pry-1)
- sel-12 (Presenilin sel-12)
- sem-5 (Sex muscle abnormal protein 5)
- sos-1 (Son of sevenless homolog)
- vab-1 (Ephrin receptor 1)
